Organism: Arabidopsis thaliana
Source: Gene Ontology annotations
Aspect: biological process
Evidence codes: IMP mutant phenotype

Genes annotated directly (1):
- CRD1 (dicarboxylate diiron protein, putative (Crd1)): acts upstream of or within, IMP PMID:23555952

Further genes annotated to more specific terms (35):
ABCB25, ABF4, ACDO1, AT1G10657, AT2G35260, AT3G22690, AT3G28990, AT3G55240, AT4G11910, AT5G02580, BPG2, CGA1, CLPC1, ELIP1, ELIP2, EMB1303, FNR1, GLK2, GNC, GPRI1, HK2, HK3, LIL3:1, LIL3:2, NAC046,
NTRC, PGR7, PP5.2, PUB43, RR1, RR10, RR12, SAUL1, SHW1, UPM1

GO term: regulation of tetrapyrrole metabolic process
Any process that modulates the frequency, rate or extent of tetrapyrrole metabolic process.
Identifier: GO:1901401
Synonyms: regulation of tetrapyrrole metabolism
Parent terms: is a regulation of metabolic process
Regulates: regulates tetrapyrrole metabolic process
Child terms with annotated genes: regulation of chlorophyll metabolic process (33); regulation of tetrapyrrole catabolic process (7); regulation of tetrapyrrole biosynthetic process (28)
